GO term: creatinine metabolic process
Species: Mus musculus
Database: Gene Ontology annotations
Description: The chemical reactions and pathways involving creatinine, 2-amino-1,5-dihydro-1-methyl-4H-imidazol-4-one, an end product of creatine metabolism and a normal constituent of urine.
Identifier: GO:0046449
Synonyms: creatinine metabolism
Parent terms: is a lactam metabolic process
Aspect: biological process
Evidence codes: IEA electronic annotation; IMP mutant phenotype; ISO sequence orthology; ISS sequence or structural similarity

Genes annotated directly (3):
- Ifng (interferon gamma): acts upstream of or within, IMP (occurs in blood) PMID:17003472
- Mme (membrane metallo endopeptidase): involved in, ISS; IEA; ISO
- Slc16a12 (solute carrier family 16 (monocarboxylic acid transporters), member 12): involved in, ISO; IEA
